transmembrane transporter complex (GO:1902495)
Homo sapiens, miEAA, GO Annotations indirect mature

microRNAs (18):
- hsa-miR-1252-5p
- hsa-miR-125b-5p
- hsa-miR-203b-3p
- hsa-miR-2116-3p
- hsa-miR-3185
- hsa-miR-335-5p
- hsa-miR-3611
- hsa-miR-3663-5p
- hsa-miR-371a-5p
- hsa-miR-371b-5p
- hsa-miR-372-5p
- hsa-miR-373-5p
- hsa-miR-4680-5p
- hsa-miR-616-5p
- hsa-miR-6749-3p
- hsa-miR-6843-3p
- hsa-miR-6848-3p
- hsa-miR-7158-3p
